Gene set: PMC7181646-41523 2020 157 MOESM4 ESM.xlsx-BCL9-STAT3 Targets DEG Control-GeneName STAT3
Species: Homo sapiens
Database: Enrichr library Rummagene transcription factors
Study: PMC7181646
Set type: gene sets mined from supplementary tables of open-access papers
Resource: https://rummagene.com/

Genes (549):
CUX1, RUMY2, CCDC97, AMFR, ACTR6, IGSF3, NT5DC3, SDCBP, TNFSF14, PLCB3, ZNF836, NBEAL2, GTF3C4, BCR, DDAH1, EBF1, SLC35B4, CDK1, UBN1, TOMM7, WDFY2, RALGPS2, HCFC1R1, CDH13, LPAR6,
EIF4G1, BCL2A1, ABHD17C, MAP4, RPLP1, TMEM14DP, PLXND1, OTUD7B, LRIG1, PLIN3, SLC23A2, AP1B1, RPA3, ATP5MJ, CCND1, HIPK2, TPRG1, CHST3, DGUOK, PPP1R15B, EFCAB7, NAMPT, DCTN1, SLC26A2, NEDD9,
ATP2B4, SLC39A10, SLPI, SPOCK1, FAM131B, UQCC2, CANT1, ATF1, HERC1, B4GALT1, CARMIL1, SAA2, NUPR1, CETN3, NTRK2, SHISA2, NANOS1, CSRP2, MAP7D1, PSIP1, IL1B, ELOB, DYNC1H1, DPYSL3, BIRC3,
SIK2, COG6, TFCP2L1, CLUH, WDR19, PALM2AKAP2, DOCK5, PLCG2, HNMT, CALB2, KCTD20, ADCY9, PTPRJ, HPGD, TNFRSF10B, INPP5A, MYL9, MID1, DNAJC5, CEP70, EPG5, TLN2, PRDM8, BTC, MAST3,
METTL16, NDUFA12, ABCB11, ZNF267, SPAG16, SRP9, GJA5, TEX2, MRTFA, HINT1, ATP5IF1, LEPR, SCPEP1, ERC1, HBEGF, MTMR10, CCL20, SRC, SMARCA4, KRT23, XRCC4, UTP11, SMOC1, SLC48A1, MYBBP1A,
TMEM14B, PTPRZ1, MARF1, PLA2G4A, EYA3, RPL38, ATP11A, SSH2, EVA1A, SAA1, PMEPA1, ARHGAP31, MAPRE3, HSBP1, ABCA13, LGALS3BP, MME, PHLPP2, RASSF3, RPL37A, CCN1, MICAL3, MAP3K9, PFDN4, AP1AR,
MGAT5, TUBGCP4, TIMCC, CHP1, RPL37AP8, SPTSSB, CSTA, FAM76B, LTBP2, FEZ2, HDAC9, LPCAT1, RIN2, CCN2, GBF1, IFT81, SEC61G, SRCIN1, HSP90B2P, SLC4A7, ANXA1, RPL36A, ITGB2, NFIX, ARL4A,
PLRG1, TRAF3, CBX5, RASSF6, HAS2, TMEM14C, CHD7, PIP4K2A, UFM1, MDM4, CD9, ZDHHC18, TRIM11, PLAT, LMO4, FERMT2, ACYP2, GRAMD4, IL18, SEMA3A, FOXQ1, SEC14L1, NHSL1, MMP14, SHF,
PODXL, S100A10, TMEM245, ITGB3, RASA1, NT5DC1, SH3PXD2B, SNX6, SH3BP4, ANKRD1, CABLES1, MYO10, MYO9B, HMCN1, COX7C, RBM14, SPTBN1, KATNAL1, IGFBP3, ADAR, DAPP1, EREG, RAB5IF, CCNY, TRIM29,
WDR37, DHX37, RAF1, MCAM, INAVA, CWC27, TNC, CERK, MICU2, TXNIP, ECE1, EID1, KRT80, DUSP10, ZFAND6, ARID1B, RPS24, PDPR, RMND5A, RHBDF2, ZNFX1, ACOX3, RUMY1, S100A4, RNF24,
FBXO25, NEURL1B, RUMY3, UBE2G2, TXNDC17, LRAT, ENY2, NACA, CPT1A, BEND3, DTNB, DOCK3, ACBD5, IZUMO4, MMD, IFT57, GPRIN1, OCIAD2, CAPN15, HIF1A, S100A6, RAB11FIP3, CPE, RCC2, S100A9,
FYB1, DGLUCY, GNAO1, NHS, BNIP3, ABL2, PCSK5, SS18, TUBA1A, SYF2, SERPINE1, AKNA, SQLE, PTN, TRIM35, ZHX3, SKI, MLXIP, PRNP, IL1A, MICAL2, SOCS2, ANTXR2, HR, AGFG2,
CP, PPARG, PDLIM5, SGCE, MIDEAS, HSP90B1, CNFN, IL1RN, LEMD1, EFNA5, S100A2, FBXO45, F2R, IPPK, GALNT10, ELF4, KDM5C, CSRNP1, TNFRSF10C, RCOR1, BCKDHB, CD55, RUMY4, RGMA, FOXK2,
PLSCR1, PEX26, MNDA, TMEM14EP, WDR1, TXN, SCRN1, DMBT1, VPS53, ITGB1, TSC22D2, CXCL1, SAT1, RASSF8, SLC16A3, SLC16A7, TGFA, URB1, BBS10, DEPTOR, ESD, UBA3, FAM3C, NFRKB, HS3ST3B1,
CTIF, ARHGAP12, EPHB2, PCDH7, ATP5F1EP2, NFIA, DSTYK, NFKBIZ, ALG10B, PDGFB, HTRA1, POLR2L, RIT1, CLEC16A, RAPGEF1, TAF1A, SMIM30, LACC1, SCOC, ETHE1, DNAJC11, FOXK1, ZBED5, UBE4B, CHD3,
RNF19A, FOS, PHLDA1, ZNF395, CD109, RGS9, TPM1, KPNA6, MRPL33, COL17A1, MND1, NFIB, GXYLT2, CDC42SE1, SATB1, TJP1, SNCA, TLE3, STK10, NOTCH1, KAZN, PPARGC1B, CPVL, PAK2, TTC8,
RPL36AL, COL4A2, JAG2, ZNF841, TNFRSF10A, TSPAN1, CEBPD, GADD45A, PLEC, RBBP5, FBXL18, UBE2E3, SPEN, LGALS1, KIF21A, RPL22L1, PYHIN1, FAM220BP, SPAG1, MACF1, MTHFD2L, OCLN, TMEM45A, OSR1, SLC22A23,
KDM4B, TNFRSF10D, LMX1B, CAMK2B, COL4A1, TMSB4X, IFNGR1, HS3ST2, QPCT, FTH1, LCA5, ITPKB, EEF1E1, CXCL2, BTG1, BCL9, ESRP2, NIBAN1, GABRE, HAT1, USP7, ALG10, POLR2D, MYLK, FRMD4B,
DCTN4, LASP1, TTPAL, SYPL1, AHR, ADAM12, FAM220A, KYNU, TGFBRAP1, KRR1, FSTL1, GJB2, CNN2, BAZ2B, RNF169, IRX5, GSAP, TFIP11, LAMA3, AIG1, AKR1B1, CLPTM1L, NOTCH2, TMEM154, FAM124A,
MGP, CXCL3, RIPK4, SCNN1B, CREG1, EML2, IGF1R, SRGAP1, NT5E, CAPN8, NCKIPSD, PLA2R1, RBM28, CLN6, MGRN1, AMOTL1, HIBADH, MTA2, HMGB2, NPLOC4, DKK1, IRAK2, TRIP12, NUP50, KNOP1,
DTL, PADI2, KIF1B, NBEA, GSE1, GRIK2, SQOR, AGO2, SNRPE, SRSF5, IGFBP6, TMEM135, SCD, FNIP2, NFATC3, EPN3, ATP5F1E, DBI, ETV6, ST3GAL2, SPSB1, MAZ, S100A11, YLPM1, ARL6,
SRP14, ITGBL1, SKP1, DNMT3A, CIRBP, PTGES, ZNF609, ABHD10, KCNK2, SLC37A2, CLDN1, ENDOD1, RPL35A, UBE2Z, RBM14-RBM4, NFE2L3, TANC2, DBN1, SOSTDC1, TRMT6, FAM20C, RREB1, AREG, BRD4
